# optic nerve structural organization

Organism: Mus musculus
Source: Gene Ontology annotations
Aspect: biological process
Evidence codes: IMP mutant phenotype

The process that contributes to the act of creating the structural organization of the optic nerve. This process pertains to the physical shaping of a rudimentary structure. The sensory optic nerve originates from the bipolar cells of the retina and conducts visual information to the brainstem. The optic nerve exits the back of the eye in the orbit, enters the optic canal, and enters the central nervous system at the optic chiasm (crossing) where the nerve fibers become the optic tract just prior to entering the hindbrain.

Genes annotated directly (2):
- Kcna2 (potassium voltage-gated channel, shaker-related subfamily, member 2): acts upstream of or within, IMP (occurs in optic nerve) PMID:15102918
- Pax2 (paired box 2): involved in, IMP PMID:8951055

Identifier: GO:0021633
Synonyms: optic nerve structural organisation
Parent terms: is a cranial nerve structural organization; part of optic nerve morphogenesis
